GO term: regulation of neurotransmitter receptor activity
Species: Homo sapiens
Database: Gene Ontology annotations
Description: Any process that modulates the frequency, rate or extent of neurotransmitter receptor activity. Modulation may be via an effect on ligand affinity, or effector function such as ion selectivity or pore opening/closing in ionotropic receptors.
Identifier: GO:0099601
Parent terms: is a regulation of signaling receptor activity
Child terms with annotated genes: regulation of NMDA receptor activity (4); regulation of AMPA receptor activity (12)
Aspect: biological process
Evidence codes: IDA direct assay

Genes annotated directly (4):
- PATE4 (prostate and testis expressed 4): involved in, IDA PMID:18387948
- SLURP2 (secreted LY6/PLAUR domain containing 2): involved in, IDA PMID:27485575
- PSCA (prostate stem cell antigen): involved in, IDA PMID:25680266
- LYNX1 (Ly6/neurotoxin 1): involved in, IDA PMID:21252236

Further genes annotated to more specific terms (16):
ADAM22, CACNG2, CACNG3, CACNG4, CACNG5, CACNG7, CACNG8, CNIH2, CNIH3, CRH, CRHBP, DAPK1, LGI1, MINK1, OPRM1, PRRT1
